osteogenesis imperfecta type 10
Xenopus tropicalis, Alliance of Genome Resources disease annotations

An osteogenesis imperfecta that has material basis in mutation in the SERPINH gene on chromosome 11q13.

Identifier: DOID:0110346
Synonyms: OI10; OI, type X; osteogenesis imperfecta type X
Parent terms: is a autosomal recessive disease; is a osteogenesis imperfecta
Evidence codes: IEA electronic annotation

Associated genes (1):
- serpinh1 (serpin peptidase inhibitor, clade H (heat shock protein 47), member 1, (collagen binding protein 1)): implicated via orthology, IEA based on Serpinh1 (Mmu); IEA based on SERPINH1 (Hsa)
